ZBTB9 (zinc finger and BTB domain containing 9)
Homo sapiens, ChIP-Atlas target genes

Method: ChIP-seq peaks within 1 kb of the transcription start site, averaged over public experiments; at most 1,000 genes are listed

Genes ranked by mean peak score (1000):
WIPI1, MRM3, GLOD4, TNFAIP1, IFT20, SAP30, CYP51A1, TARBP2, MMAA, ELP3, ZNHIT1, PLOD3, SPATC1L, CDK5RAP1, KDM5B, PSMD12, UROS, BCCIP, ATF4, PLD6, ARHGAP29, RPL39, PDAP1, BUD31, ELK1,
HOXC5, ORAI2, SLC30A1, CTDP1, MED13L, TRAPPC6A, BLOC1S3, MORF4L2, SDHAF2, CPSF7, DPEP2, SLC35F6, CD68, SLC39A4, CDK5RAP3, B9D1, SMARCA1, SLC35E2B, CDIPT, ADCK5, CYC1, GFPT1, FUT4, ENTPD4, SLC35E2A,
TVP23B, PCBD1, GADD45A, TRIM28, VPS37C, MSTO1, TPST2, RALGAPA1, CNDP2, STAG1, GBE1, SMIM15, CUTC, COX15, LAMTOR1, HCFC1, ZZZ3, PDSS2, FAAP20, LGALS1, RNF224, MAP4, CTSO, PYCR3, RASAL2,
KHSRP, NUDT12, KMT2A, TFDP3, ZCCHC3, RNF149, USPL1, HMGB1, WEE1, SATB1, KDELR2, P4HA1, FBXW8, CAST, ACTL10, TLL2, RETREG2, CNPPD1, TTC14, VEZF1, PDE8A, SH3GL3, DUSP7, CYBC1, GSE1,
CAND1, INTS3, TFAP2A, VGLL4, TGIF1, UAP1, PTPRM, AMER1, DRAP1, C11orf68, FAM3C, FOXG1, SRPX, HOXD8, WDR89, SMARCA2, NAGLU, PSAPL1, CD164, EOLA2, RPL27A, GRAMD4, FIP1L1, WDR74, TMEM239,
TMED2, SHTN1, TMEM9B, OST4, RNPEPL1, SDF2L1, EXOC5, AP5M1, H4C1, H3C1, FMC1-LUC7L2, FMC1, LUC7L2, SP4, ZNF668, FURIN, TSPAN4, MTMR4, SLC25A45, SNAPC5, CUL2, MIS18BP1, COP1, DNM3, ITFG2,
PEX10, TRAPPC3, TMEM86A, ZNF805, OMA1, DAB1, HMGB2, UBC, IFT57, AHI1, NEK11, ASTE1, ZNF778, FAM53A, BCLAF1, VAMP4, MFSD2A, HTRA2, ARF1, SLC25A22, MICU2, DERL3, CSNK1G1, WSB2, TOM1,
SAE1, CDC42EP2, ANKRD31, TECPR2, CINP, AARS2, UGGT2, ZNF263, SNN, MRTFA, MLEC, MFF, TTI2, KRT1, VEZT, TCP11L1, TYMSOS, TYMS, IBA57, ESAM, NAA35, LSM14A, PPARGC1A, ARHGAP22, PURA,
PROSER1, NHLRC3, RPS6KC1, UNC93B1, TSKU, VAMP3, TMEM214, GPR137, STAMBPL1, MTRNR2L8, ADCK1, DUSP28, ANKMY1, LRRC25, C5orf24, IKBIP, APAF1, PLCB4, GAN, RAD52, STXBP5L, STOM, SKI, LCOR, DCAF10,
HACL2, SYVN1, SEC24C, C10orf143, SRP9, ZNHIT6, MTMR14, SLC25A17, RBM3, ZNF595, P2RX6, DCP1B, PDP2, CAPN7, NFAM1, TSC22D4, CYBA, SLC4A2, FGD6, COPG1, HERPUD2, SEC31A, CNOT6, TEFM, RUSF1,
BDP1, RAB10, DUSP9, SPEF2, ENSA, TCFL5, RINT1, ZC3HAV1L, HAGHL, TCIRG1, LARP4, PIF1, LPAR1, PTPN23, EEF1A1, COASY, POLR2J3, RAP2A, SENP1, PFKM, BCOR, ZNF322, NPIPA8, LDOC1, UPF1,
TRA2B, KLHL17, IARS2, TMEM126A, ANKRD50, WDR24, BLVRB, LYPLA1, DDX19B, CCDC137, RBBP8NL, ARMC5, FRA10AC1, CTH, AKAP12, UBTF, NLE1, DGCR8, S100A13, HEY1, DYNLT3, ADARB1, SNX12, SP1, WDR33,
BIRC5, BBC3, MPHOSPH10, MCEE, LARP1, DUS1L, SIRT4, TOMM40L, UBE3C, FAM50B, TRIAP1, DNAJB4, ZNF646, ADSS1, SKA3, MRPL57, PDIA5, SNX17, EIF2B4, TEC, POLDIP3, CHRDL2, EIF3L, ANKRD54, RIC8A,
BET1L, ZNF579, AQP2, NRDC, NUDT9, S100A1, LTK, PIGV, MED11, ZNF596, HNRNPA2B1, MYLK4, NABP1, SLC25A31, ZNF546, PARP1, DDX18, SLC60A2, PPP5D1P, CALM3, SF3A2, PLEKHJ1, MTRNR2L2, SRPRB, ATRN,
MTDH, RNPS1, TPCN1, DRC10, MTCH1, RPS6, RPL7A, NFE2L2, MED22, CBX3, C12orf57, DENND1B, PDLIM5, PGK1, TMEM147, TRIT1, RBM8A, WDR12, CARF, SOCS5, AGPS, HDLBP, SEPTIN2, PRPF40B, USP40,
MVB12A, BRWD1, NME1-NME2, NME1, MLXIP, PCMT1, UBE2J1, ZNF140, ATP12A, DDRGK1, ELANE, TP73, RHOF, ABCA5, NUP93, SEMA3B, FOXP1, SLC1A4, PVALEF, LMTK1, GGT1, CCDC107, TMEM200B, INIP, DHDDS,
SMOC1, NXT2, C14orf119, SNUPN, PPP4C, ACIN1, OARD1, NFYA, TRUB2, L3HYPDH, JKAMP, COQ4, KEAP1, TOMM70, LNP1, CHERP, RAD23B, COIL, BAHCC1, ZNF292, KRR1, FNIP1, VPS53, SLC52A2, FBXL6,
FBXL19, WDR90, RPF1, RBM6, LIN7B, CDADC1, B4GALT3, PUM3, TGFBR3, RPS3A, ZNF706, SKIDA1, KCNJ8, GATAD2A, DNASE1, ASPH, CBX4, HOXA9, SSBP2, RPL5, YBX1, POLR3G, MBLAC2, WIPF1, FBN1,
DR1, PGP, SLC16A9, STK31, SLMAP, TPRA1, THOC3, IFI44L, TEN1, ACOX1, SLC25A10, DRG2, SHISA2, TAF6, HNRNPU, CNPY4, MCM2, ATG101, RAD54L2, ENOX2, TNFRSF4, PALM2AKAP2, HOXB9, EZR, ZNF76,
PRDM2, SEC23A, MICAL3, TMEM119, ZNF850, FIS1, ARHGAP39, SRSF3, ASH1L, CDC50A, GOSR2, RHBDD3, EWSR1, DYRK3, SF3B5, MANSC4, KLHL42, COL26A1, ATL2, PEMT, ELOVL5, ELMOD2, MTBP, MRPL13, RPP38,
JMJD1C, CCDC88A, EEF2K, CCDC59, VARS2, NNT, ACTRT3, PARP2, ZNF622, TRIQK, ANK3, PCDH9, CCDC112, POLE3, C9orf43, KAT7, FGFBP3, CFAP206, UBALD1, ZDHHC20, COPB2, HRC, ODF2L, PCSK4, TRMT2A,
RANBP1, PRSS12, ZC2HC1C, HOXB6, ACYP1, SLC19A2, ATR, ENOSF1, CDK20, ZNF564, TACO1, OSBPL2, TIMM22, KCTD7, RPS6KA2, MRPL27, EME1, ZNF580, TMEM68, TGS1, EIF3C, TRIM27, MBD2, UBTD1, MMS19,
ANKRD28, ZIC5, EIF2D, RNF130, WWC2, PAGR1, HGS, ARL16, LHB, DNAJC11, TBL3, SLC18B1, RAD51AP1, FERRY3, EBNA1BP2, CFAP57, BICD2, MOSPD1, MTHFD2, SEC22B, EPHX1, LGALSL, UQCC6, GPBP1, GFER,
SMIM19, SLC20A2, SLC3A2, ITGB3BP, EFCAB7, RET, MBD6, YIPF2, TIMM29, SH3BP2, CTSV, TOP3B, SFSWAP, ZBTB45, TSC1, GFI1B, ZBTB9, CCNG2, NPAS3, CDKN2AIP, GUK1, GUF1, YPEL1, ALDOA, UBAP2,
NSRP1, ATG2A, DNAAF3, SEMA4C, GTPBP8, CERS5, TLCD4-RWDD3, TLCD4, TRHDE, UTP23, EPDR1, ASMTL, ZNHIT2, TCF25, GNAI1, AP5S1, TOP1MT, EFHD2, VAV3, TTC28, AMPD2, SGCB, RND3, TYW2, GTF2H2,
CABP4, PRELID2, KIFC1, MED13, RWDD2A, PGM3, APOC4, SRCAP, LOC730183, FAM3A, FCHSD2, SOD2, GTF2H2C, TSEN54, MACROH2A2, LZTR1, CYTH1, ANAPC5, GCH1, CCDC90B, OTULINL, SPOP, LARS2, C17orf113, NUDT13,
NDUFS7, IFNGR1, MSRB3, MYCBP2, OPLAH, KRTCAP3, RNF121, MTREX, LOC100133315, DHX29, CCDC138, IL6, SUPT7L, SLC4A1AP, NUDCD3, PPP3CB, LYSMD3, CLTC, MAP2K6, FAM120B, MDM2, MLLT10, CCDC110, ZNF335, TRIP6,
GNG12, ATP5F1E, AMOTL2, ZAR1L, SCFD1, MOB3C, BRCA2, RYK, ERI1, ZIC2, HSPB7, ADM, TACC2, BTG1, PHKA2, KMT2C, PIK3R1, MTF2, HOXB4, PEX3, ADAT2, TMED1, DPY19L4, GOLGA4, MRPL40,
HIRA, NAA38, EIF4A3, RIOK1, CAGE1, PRRC2C, LRRC59, LENG8, DCAF13, FGFR3, TRMT10A, MTTP, THOP1, CDC6, METTL6, EAF1, DNASE2, USP27X, TEX19, SCD, WRAP53, TP53, ZNF621, G6PC3, NDEL1,
DIP2C-AS1, HNRNPH1, CR2, TIMM17A, H4C15, H4C14, FGD1, ASCC1, ANAPC16, USP16, NKRF, MAGEF1, H1-8, POLE4, TMEM131L, BRPF1, ANKRD36C, GBA1, MED23, HPS3, ZNF823, WRNIP1, RETREG1, IZUMO1, STRAP,
SLC5A4, PBRM1, GNL3, BTBD9, KCMF1, NDUFAB1, CLPTM1, LOC100287896, LIPT2, NSA2, GFM2, RNF11, SELENOH, SPIDR, TIGD1, LATS2, EIF4E2, ANKRD36, MRPL4, C1orf115, DEPDC7, TMEM242, METTL1, EEF1AKMT3, SLC24A1,
NFX1, INTS14, AP5Z1, CAP2, CDK19, CDC14B, AMD1, HOOK1, RGPD8, RGPD5, PPIB, VPS33A, KCNH1, CAAP1, ST6GALNAC3, EIF1, PTGDS, EIF3E, TTC13, PRR7, PHYHIPL, HPS6, RGPD6, SLC6A19, GTF2H2C_2,
ALG6, CDKN2A, HNRNPD, GAL3ST4, REEP4, C17orf75, GORASP2, BMS1, AKR1A1, TUBG1, RETREG3, IMP3, GRHL3, TAF4B, TRIM6-TRIM34, TRIM6, KRTAP5-5, CCNL1, MKX, PDXDC1, GPR180, ALG13, RPL22L1, BLCAP, FAM50A,
PDE4A, MDM4, DNAH14, KCTD18, CENPM, HNF1A, MCRS1, CSGALNACT2, COQ8A, ABCB6, THADA, NRAS, EPHA6, LMTK3, IAH1, PPT1, GALM, ADAMTS17, RSL1D1, ITSN2, SNX8, SLX1B, SLX1A, BOLA2B, BOLA2,
RBBP5, SNX18, SFR1, SCAMP3, XPC, LSM3, RHEB, AGPAT3, GFRA3, TBL1X, GNAT2, PXT1, KCTD20, NAPEPLD, LZTFL1, AGBL3, TRMT1, IRF9, SUMO3, LNPEP, SFXN1, ANK1, VPS13B, STRIP1, WDR11,
TCP11L2, ANKRD36B, ERGIC2, TARS3, SLC29A2, G2E3, NBN, DMTF1, SPATA2, LIG4, ABHD13, NUP214, CAD, OGDHL, SRSF7, WDR91, ERICH2, SMYD5, BIRC6, ACBD6, SGTA, SELENOI, KIF16B, ADGRF3, NARF,
GOLGA3, SMARCB1, KANSL3, VKORC1, USP9X, NUCLEOLIN, NEIL3, MXD1, URGCP, UBE2D4, UFD1, CDC45, WDR41, RIOX2, CCNDBP1, PANK4, EFCAB13, TBCK, AIMP1, TSLIG1, RBBP4, PBDC1, GTF2A1, TMEM231, SPAG4,
THRA, CCNH, SFPQ, H4C4, DHRS7B, PIGA, ZMIZ2, HCFC2, GLT8D2, PCNX1, GPR152, SIRT1, ACBD3, ZSCAN22, RCOR3, RNH1, QRICH1, PYURF, PIGY, HERC3, ST7, DCP1A, SEC13, PRDX1, SRD5A3,
MICA, CTBP2, AP3S2, THEM6, DHX40, CEP192, TIMM44, SLC11A2, RPL32, TFG, SAR1B, DCAF4, MSN, EEF1A2, VMAC, NDUFA11, HSD17B8, MARCHF8, HOXB8, COPS7B, PARP10, MTA2, SMCO4, CDCA7L, AHCYL2,
FOSL1, DMAP1, COX20, MBLAC1, GNG11, RETSAT, C1orf53, DYNC2I2, TM9SF3, RALA, CUL5, USP19, SDCBP2, ANKRD53, MIER1, USP30, CD63, TUBA1C, RAB5A, EFHB, NUB1, ZNF688, LARP1B, PAIP1, DDX17
